GO0010463 mesenchymal cell proliferation
Mus musculus, miEAA, miRWalk GO mature

microRNAs (5):
mmu-miR-155-5p, mmu-miR-17-5p, mmu-miR-363-3p, mmu-miR-425-5p, mmu-miR-1a-3p
